Follicular Hyperplasia
Homo sapiens, Harmonizome dataset DisGeNET Gene-Phenotype Associations

Lymphadenopathy (enlargement of lymph nodes) owing to hyperplasia of follicular (germinal) centers. (Human Phenotype Ontology, HP_0002729)

Link: https://www.disgenet.org/browser/0/1/0/C4014733
Set type: phenotype
Association: gene-phenotype associations curated from genetic association studies
Measurement: genetic association by data aggregation from genome-wide association and other genetic association studies

Genes (11):
CASP10, CD19, CR2, FAS, FASLG, ICOS, KRAS, NRAS, STING1, TNFRSF13B, TNFRSF13C
